Organism: Homo sapiens
Source: DSigDB
Evidence: PubChem bioassay activity

Targets (1):
- KCNH2 (potassium voltage-gated channel subfamily H member 2): Potency 1.4125 uM

Compound: Kalgut
